Organism: Caenorhabditis elegans
Source: WormBase anatomy annotations

Genes expressed here (9):
- elt-2 (Transcription factor elt-2): WBPaper00003129
- F53H8.3 (Major facilitator superfamily (MFS) profile domain-containing protein): WBPaper00005281
- ges-1 (Gut esterase 1): WBPaper00040986
- hcp-3 (Histone H3-like centromeric protein hcp-3): uncertain, WBPaper00005281
- lin-26 (Transcription factor lin-26): WBPaper00040986
- nhr-79 (Nuclear hormone receptor family member nhr-79;Nuclear receptor domain-containing protein): WBPaper00005281
- odd-1 (Protein odd-skipped-related 1)
- R144.3 (C2H2-type domain-containing protein): WBPaper00040986
- rsks-1 (Ribosomal protein S6 kinase beta): WBPaper00005281

Structure: Earaa
embryonic cell
Identifier: WBbt:0005959
Parent terms: is a E lineage cell; is a embryonic cell
